# PD232335

Organism: Homo sapiens
Source: Probes & Drugs

Targets (7):
- GAA (alpha glucosidase): biochemical pActivity 4.3
- LMNA (lamin A/C): biochemical pActivity 4.5
- ALDH1A1 (aldehyde dehydrogenase 1 family member A1): biochemical pActivity 4.45
- MAPT (microtubule associated protein tau): biochemical pActivity 4.5
- FTL (ferritin light chain): biochemical pActivity 4.65
- HPGD (15-hydroxyprostaglandin dehydrogenase): biochemical pActivity 4.8
- FFP: biochemical pActivity 6.55
